# ZNF358 human tf ARCHS4 coexpression

Organism: Homo sapiens
Source: Enrichr library ARCHS4 TFs Coexp
Set type: genes whose expression correlates most with the named gene across public RNA-seq samples
Resource: http://amp.pharm.mssm.edu/archs4

Genes (299):
ABCA2, ABHD8, ABLIM2, AC255361.1, ACADVL, ACAP3, ACO2, ACTA1, ADAMTS7, ADD1, ADGRB2, ADGRL1, ADORA1, AGAP3, AKT1S1, ANKRD23, AP2A2, APC2, APLP1, ARHGDIG, ARHGEF10L, ARHGEF17, ARHGEF25, ARHGEF4, ASB10,
ASPHD1, ASPNAT, ATN1, ATP1A2, ATP2A2, ATP5F1D, B4GALNT4, B4GALT2, BCAR1, BCL2L2, BIN1, BRSK1, BRSK2, BTBD2, CA11, CACNB1, CACNG7, CADM3, CADM4, CALM3, CAMK2B, CAMTA2, CARNS1, CASKIN1, CASKIN2,
CCDC106, CCDC85B, CD81, CDC42BPB, CDK16, CEND1, CENPB, CEP170B, CERS1, CIC, CLIP2, CLIP3, CLSTN1, CNTFR, CNTNAP1, CORO6, COX6A2, COX7A1, CPLX1, CPTP, CRIP2, CRTC1, CTDNEP1, CTIF, CTSF,
CTXN1, CUEDC1, DAAM2, DAB2IP, DAPK3, DCTN1, DDN, DIRAS1, DLG4, DLGAP4, DMPK, DNAJB2, DNM1, DUSP26, DUSP8, DYNLL2, EEF1A2, ENHO, EPN1, EVI5L, FAIM2, FAM219A, FASTK, FBXL19, FBXO31,
FHL1, FHL3, FXYD1, GAMT, GDF1, GDI1, GGT7, GIT1, GNA11, GNB1, GPC1, GPRC5B, GRIN1, GRINA, GRIPAP1, GSK3A, GYS1, HAPLN2, HCN2, HDAC5, HHATL, HSPB6, HSPB8, IL17D, IMMT,
IQSEC2, IQSEC3, ITGA7, JPH3, JPH4, KCNJ12, KCNJ4, KCNJ9, KCNQ2, KCNT1, KIF1A, KIF1C, KIFC2, KLC2, KLHDC3, KLHL38, LGI3, LLGL1, LMTK3, LRP3, LRRC20, LRRC4B, LTBP4, LYNX1, LZTS2,
MACROD1, MAP2K2, MAP3K10, MAP4, MAP7D1, MAPK11, MAPK8IP1, MAPK8IP2, MAPK8IP3, MAPRE3, MARK4, MBD3, MEGF8, MLLT1, MT-ND3, MTCH1, MTSS2, MXD4, MYADML2, NACC2, NBL1, NCDN, NCS1, NDRG2, NDST1,
NELFB, NEURL1, NFE2L1, NFIC, NFIX, NHERF2, NISCH, NLGN2, NPDC1, NRXN2, NSMF, NUCB1, NXPH3, NYAP1, OBSL1, OLFM2, PACS2, PACSIN1, PACSIN3, PALM, PAQR6, PCDHGC3, PCSK1N, PDK2, PDXP,
PDZD4, PIK3R2, PINK1, PIP4K2B, PIP5K1C, PKD1, PLEKHB1, PLEKHM2, PLPP7, PLXNB3, PPFIA3, PPP1R12C, PPP1R1A, PPP2R5B, PRKACA, PRKAR1B, PRR12, PSD, PTGDS, PTMS, PTOV1, PTP4A3, PTPA, RAB11B, RAB11FIP3,
RAB6B, RABL6, RFNG, RNF187, RNF208, RP5-1187M17.10, RTL8C, RTN2, RUNDC3A, RUSC2, S100A1, SBF1, SCAF1, SCAMP5, SCN1B, SEMA6C, SEPTIN5, SEZ6L2, SGSM2, SH2B1, SH3GL1, SH3GLB2, SHC2, SHISA4, SIN3B,
SLC22A17, SLC25A22, SLC25A23, SLC2A4RG, SLC8A2, SMARCD3, SNCB, SNPH, SNTA1, SORBS3, SPEG, SPTBN4, STK25, STMN3, STUB1, SYN1, SYNGR1, SYNPO, SYP, SYPL2, TAOK2, TCAP, TEF, THRA, TLE5,
TMEM184B, TMEM259, TMEM52, TMEM59L, TMEM94, TNPO2, TNS2, TOM1L2, TPM2, TPPP, TPRN, UBE2M, USF2, VEGFB, WBP2, WIZ, WNK2, ZBTB47, ZC3H7B, ZCCHC24, ZER1, ZNF768, ZNF853, ZNF865
